Gene set: rps-10
Species: Caenorhabditis elegans
Database: WormEnrichr library PPI Hubs BioGRID 2018
Set type: interaction partners of the named gene

Genes (34):
abu-1 C05C12.5 C06E4.2 C25F9.4 C40H1.2 C47E8.3 CC8.1 cest-10 col-149 crn-1 E02C12.11 egli-1 eif-3.F F13C5.3 glb-4 hrg-11.2 K04C1.5 klf-3 lgc-7 M04G7.2 nhr-96 pah-1 php-3 psa-3 scl-6
srh-20 sysm-1 txdc-12.1 Y105E8B.7 Y50E8A.1 Y57G11C.3 ZC443.1 ZK1307.2 ZK930.4
